Organism: Homo sapiens
Source: DoRothEA, low-confidence levels D and E
Confidence scale: A (highest, curated) to E (lowest, predicted from motifs or co-expression)

Confidence E, positive mode of regulation (241):
EGFL7, PLXND1, ANTXRL, TSPAN14, CCL16, FZD4, GATA2, GBP4, GPIHBP1, GIMAP6, GJC1, CCDC85A, SEMA3G, TMEM44, BMP6, SLC7A6OS, TM4SF18, TGFBR2, TMEM88, ABLIM3, GARRE1, ADRA2C, IL27RA, TRAK2, ST6GALNAC1,
TSPAN7, ELK3, RNF125, LYL1, MRTFB, KIF17, LRRC8C, RASSF9, LHX6, PRKCH, ADGRF5, EMCN, DOCK6, NPR1, NEURL1B, FUT4, PHACTR2, CARD6, FRMD3, IFNAR1, ST6GAL1, RAP2A, BTNL9, SHE, DOCK9,
PEAR1, UTRN, SCARF1, SCNN1B, VWF, TMEM140, ETS1, FAM124B, HOXB7, ICAM2, ARHGEF15, ABCG2, F8, RALB, CD34, FLT4, CD36, MCF2L, CARD10, MMRN2, PTPRB, VASH1, TAOK2, GIMAP4, EPHA4,
HOXB6, LIFR, CCR2, CDH5, ARL15, HHEX, TINAGL1, PRCD, RNF144A, SPARCL1, PTPRM, DACH1, FAM110D, RASGRF2, GIT1, SPTBN1, KIF26A, LCN10, RAPGEF3, EXOC6, CYYR1, PPP1R16B, SOX17, CARD8, LDB2,
LNX1, NHSL2, IPO11, ENG, SPAAR, HID1, KL, SMAD1, KCNC4, RESF1, NOVA2, GPRC5B, TLR4, ITGA6, PDGFB, PODXL, ACVRL1, RECQL, TIE1, ERG, NOTCH4, GIMAP7, ELMO1, PPP1R13B, PZP,
TECPR1, SHROOM4, FMNL3, SPTLC2, FLT1, RAMP3, GIMAP5, SH2D3C, THSD1, NR5A2, SLC25A30, MFNG, TDRD10, JCAD, EBF3, C18orf54, ARAP3, ST6GALNAC3, MYO5C, ZSCAN20, CCM2L, PDE2A, MAPK12, ESAM, ZNF22,
HSPA12B, EXOC3L2, CCDC88C, TIPE1, TRAM2, PECAM1, SHANK3, CAPN11, NRN1, AFAP1L1, ZNF792, PKN3, GIMAP1, ASB9, A2M, GIT2, TEK, GIMAP8, CPNE2, NRROS, KCNH4, ANO2, TCF4, ACER2, TSPAN18,
MYCT1, ADGRL4, FLI1, KCTD12, CD300LG, ZNF521, ADCY4, CLIC2, CTTNBP2NL, PLVAP, CLEC14A, TAL1, HIP1, ADAP2, GJA4, PCDH12, FNBP1L, USHBP1, PCDH1, GIPC3, GIMAP2, ARHGAP31, TNFRSF8, S1PR1, CD93,
MFAP3, NUAK1, KDR, FGD5, DIPK2B, CRYBG3, AVPR2, CALCRL, APOL3, CBX2, RUNDC3B, ATOH8, SPRY3, SLC1A1, SEC14L1, EPS8, ASAP2, S1PR4, SLCO2A1, STARD8, CNR1, CCL14, ROBO4, PALMD, GPR146,
TMEM204, LRATD2, CA4, C1orf115, TMTC1, RALGAPA2, MMRN1, LCN6, SH3BGRL2, EFNB1, TM6SF1, MECOM, EXOC3L1, KANK3, TMC7, TMEM273

Transcription factor: ZNF366 (zinc finger protein 366)
